SERPINB10 (Homo sapiens): relations recorded in curated interaction databases

SERPINB10 interacts with CFTR (IntAct) [PMID 35156780]; KLK10 (BioGRID) [PMID 33961781]; SRPK1 (IntAct/BioGRID) [PMID 23602568].